Organism: Caenorhabditis elegans
Source: Alliance of Genome Resources disease annotations
Evidence codes: IEA electronic annotation

Associated genes (4):
- Y38F1A.2 (E3 ubiquitin-protein ligase RNF170): implicated via orthology, IEA based on Rnf170 (Mmu)
- scyl-1 (Protein kinase domain-containing protein): implicated via orthology, IEA based on Scyl1 (Mmu)
- atg-5 (Autophagy-related protein 5): implicated via orthology, IEA based on ATG5 (Hsa), Atg5 (Dme)
- unc-2 (Voltage-dependent calcium channel type A subunit alpha-1): implicated via orthology, IEA based on cac (Dme)

Further genes annotated to more specific terms (124):
aars-2 anc-1 atg-7 atl-1 atm-1 atx-2 atx-3 bec-1 ben-1 brf-1 C05D11.1 C53A5.16 C56C10.6 cah-3 cah-5 cah-6 camt-1 cat-1 cat-2 cca-1 ccb-1 ccb-2 cdh-4 che-11 chn-1
chpf-1 chpf-2 coa-7 cog-1 coq-4 coq-8 cwf-19L1 D2045.5 dab-1 DC2.5 dhs-7 dhs-8 dnj-21 E04F6.15 eef-2 egl-27 F07C6.4 F09G2.8 F21D5.5 F22G12.4 F32A5.8 F35C11.3 F54H5.2 frh-1 gfat-1
gldi-2 glr-7 glt-4 grdn-1 hda-4 hsp-1 itm-2 itr-1 K04F10.1 K06H7.8 K10H10.6 kars-1 let-756 lhgd-1 M05D6.1 mca-1 mca-2 mca-3 mec-12 mec-7 mgl-2 mks-5 mppa-1 mre-11 nep-2
nhx-2 nhx-6 nol-56 nte-1 nte-2 pbo-1 pcn-1 pkc-2 pnpt-1 polg-1 prdx-3 puf-9 rab-3 rfc-1 rpc-2 shk-1 shl-1 shw-1 snb-1 snb-2 snx-13 snx-14 sorf-2 spg-7 sur-6
T05C3.6 tag-191 tat-1 tbb-1 tbb-2 tbb-4 tbp-1 tdp-1 tdpo-1 tdpt-1 top-1 trp-1 ttbk-7 twnk-1 uba-5 ufm-1 unc-104 unc-70 vps-11 vps-13A vps-13D vps-41 Y56A3A.16 zfh-2

Disease: hereditary ataxia
A neurodegenerative disease that is characterized by slowly progressive incoordination of gait and often associated with poor coordination of hands, speech, and eye movements.
Identifier: DOID:0050951
Synonyms: hereditary ataxias
Parent terms: is a neurodegenerative disease; is a Ataxia
Child terms with annotated genes: cerebellar ataxia (113); spastic ataxia (12); X-linked hereditary ataxia (3); autosomal dominant sensory ataxia 1 (1); episodic ataxia (5)
